# abnormally localised nucleus in myoblast

Organism: Xenopus laevis
Source: Xenbase phenotype annotations

Abnormal location of the nucleus in the myoblast.

Genes whose perturbation gives this phenotype (1):
- adam19.S (ADAM metallopeptidase domain 19 S homeolog): morpholino injection PMID:19027850

Identifier: XPO:0141511
Synonyms: abnormal position of nucleus in myoblast
